Organism: Homo sapiens
Source: GTRD 20.06 (part 1 of 7)
Method: at least one ChIP-seq meta-cluster of the factor in the promoter, -1000 to +100 bp from the transcription start site

Bound genes (18580):
ZNF578, PIGV, TCF3, RIOX2, ZNF746, ENSG00000279689, OSGIN2, ZNF549, CSE1L, RFC4, HPN, ENSG00000223635, THAP9-AS1, MDFI, FTX, CBX8, RN7SKP175, CCNE2, CACTIN, ZNF33A, PLRG1, RRAS2, SLC4A2, ZNF460, RGS12,
OPTN, ACSS3, STOX2, APOM, TMEM170A, CHRNB1, ZNF519, ENSG00000279753, SYT10, PFN1, DPY19L2, RBBP7, PTENP1-AS, ENSG00000186152, ENSG00000258325, PRR4, KRR1, DLST, ENSG00000277108, PSMD6, AL161772.1, SPEN-AS1, PGPEP1, PCNX4-DT, LINC01029,
ENSG00000227014, LOC100133252, LGI4, NDUFB1, NMRAL1, ATP6AP2, NBPF1, ZNF132, XPA, ZNF56P, TRIM6, ENSG00000253917, SSX2IP, BBS5, MRPL28, CASTOR3P, CAMK1, MRPS27, LINC01482, AC114271.1, TBX6, LOC100130357, SNORA78, LOC101929566, ENSG00000248538,
RN7SKP130, POLM, MIR4449, ARID4B, SCIN, AL359397.1, YIPF6, PDE6D, ENSG00000255257, AC136475.8, ENSG00000255234, RAPGEF1, ENSG00000267530, RCSD1, SLC25A11, BOD1L1, NELL2, DCDC1, ARMC1, EPHB1, RPL13AP14, AL353803.4, CDCA7, ZNF438, JMJD1C-AS1,
MRPL19, GRAP2, CYB5R4, SLC25A46, LRCH3, SPOUT1, TMTC2, ENSG00000278400, KCNB1, EBF2, IFFO2, ZNF684, ZNF8-ERVK3-1, RALYL, ENSG00000237945, C4orf46, ENSG00000225447, AC006299.1, EIF2AK3-DT, CYP1B1-AS1, GSTM1, RNU11, ELL, AC079834.2, FAM135A,
SCGN, CRBN, EPS8L1, ZNF436, IL11, TMEM97, LOXL1-AS1, TLN2, MKNK2, PLK3, LINC00454, SPATS2, ZNF460-AS1, PFN2, AC115618.1, GLDC, ENSG00000270344, SETDB2, RNU7-27P, BAHD1, NAGA, NUCB1, ENSG00000239569, AC026691.1, RPS26,
RNF113B, RUNDC3A, POMZP3, UROS, CLU, IFT70A, ENSG00000280414, GALNT14, CDC37L1, QRFPR, LOC102724135, ENSG00000266149, KIF20A, SNORA73, NOG, AL596087.3, TSR3, ENSG00000258689, ENSG00000256804, NECAB2, ENSG00000258999, SOCS2-AS1, TRAF3IP2-AS1, CRYM, WDR5B-DT,
NAV2, TAS1R1, AL031733.2, FBRSL1, ENSG00000237646, CAPN1, ZHX1-C8orf76, GDNF, ZNF248, VAMP4, SMC5, AC120498.9, HSPA4, RBBP8, ZNF813, ENSG00000218027, LOC105371597, SPAG4, ENSG00000224806, PRCP, PLD1, CHMP6, ENSG00000233720, DUSP10, MTCL1,
LINC02846, KNTC1, AC090844.2, ENSG00000279988, ATP1A1, AC242426.3, SSX5, SLC13A3, TUBG1, TMEM208, ICAM3, USP38, IL4R, AL008729.2, HSD11B2, LOC100128362, ENSG00000274647, USP25, MYH7B, ENSG00000234571, AC090587.2, NIN, H4C16, CCDC171, ENSG00000268660,
ADCK2, IL17RC, GRIK4, ATF6B, PSMB3, DOCK6, SMIM43, PCLO, AC020928.2, ZNF304, WDR53, ZIC2, TRAPPC6B, ENSG00000275406, IFITM3, GRIA1, PASK, ZNF566, TMA7B, C7orf57, ZC3H3, YOD1, MYO1D, ZNF483, COL8A2,
LINC02352, CHMP2B, RBM15B, RIF1, PUM2, USP40, PRR3, ENSG00000230910, ZNF345, ENTREP3, ENSG00000273257, NTAQ1, LDHA, USP10, DAB2IP, KCNE3, CNN3, ENSG00000240477, SPATA41, PICALM, TMEM132E, CGB2, RPL13P10, SS18L1, CEP152,
DPY19L4, MYRF, TTC21B, SLC22A23, ACTR1A, PLEC, KCNQ3, GIT2, EFCAB10, ANKRD62, ENSG00000267001, FAM193B, SNHG18, DNAAF9, KCNK1, ENSG00000279884, PRIM1, HS1BP3-IT1, DNAJC6, MAST3, SOCS3, ENSG00000259687, DTD1, TLK2, ZNF28,
AL583839.1, TNFSF12-TNFSF13, ARHGAP17, TTC36-AS1, IPO9, TVP23B, ITPR3, VMA12, ZNF764, ZNF781, GOLGA3, ARHGAP20, RANBP10, NUDT22, CUX2, ENSG00000225727, ZDHHC20, MIR7845, CELSR2, SAT1-DT, NFE4, ENSG00000251445, AC110285.6, NRBF2, FUOM,
MORN4, ENSG00000254974, ZNF700, MPZL1, ELOVL3, NFKBIZ, ENSG00000203709, PGD, SRSF11, ZP3, CACUL1, TOR3A, LOC105375743, AC012531.1, PLXNB3, AC021134.1, ZMAT1, COPB2-DT, LINC02321, RNFT2, PLEKHM1, NR4A3, TTI1, GRIN1, BLTP3A,
GNA15-DT, SACS, ZFAT, ARAP2, RAB3D, ENSG00000276089, SLC45A1, FBXO42, WASH3P, AC079313.2, MET, CYSTM1, TAGAP-AS1, PAFAH1B2, DNAAF8, MAD2L1BP, AC003102.1, FBXO24, SLMAP, RNF152, ENSG00000273184, DPY19L1, SHPRH, SRPK2P1, H1-4,
GALNT4, ENO2, CRTC2, AC011468.5, IDI1, ZNF205, ZFP14, PGGT1B, PIDD1, OCIAD2, LASP1, HMGB3, PTGS1, AL356310.1, HLA-B, SLC22A4, DHX9, SEC23B, DNAJC18, AKR1C4, LOC124904411, CRPPA-AS1, KIF1C, NEMP2-DT, ELAVL1,
ENSG00000270504, ENSG00000278200, ZNF252P-AS1, PRKD3-DT, CHMP1B2P, SPAG9, AZIN1, CHPT1, ATXN1, IMMP1L, KCTD2, CPT1B, FADS1, SFMBT1, SERHL, FAM110B, KHDC1-AS1, MAGEC1, DLX1, NDOR1, RPS3, EFR3A, SLC48A1, ARHGAP33, PREB,
TMSB4X, IDNK, MPP3, ELOVL2-AS1, TRIM36, SLC35E2B, RPUSD2, PPM1K-DT, AC020558.1, VPS41, TSG101, NGDN, DOLK, CLSPN, TRAM1, HOXC13, ATG4D, GRAMD2B, TPMT, RAD1, C8orf76, SDHB, TTC8, RBPMS, NPHP4,
RUSC2, CCS, MDP1, CSRNP3, ENSG00000271741, TLCD4, AC100835.1, LRATD2, RNF141, AC091078.2, NEMP1, HAPLN3, PABPC1L, AC002470.1, THOC2, ZNF639, DNMBP, DAB2, ENSG00000233487, BLTP3B, ENSG00000275733, ENSG00000218069, ZNF852, ENSG00000258620, AP005264.1,
LINC00857, AC096920.1, NRG4, GPRC5B, HCG9, TEX55, TOX, TOB1-AS1, DDHD1-DT, MTOR, RPS4X, MAPKAPK5, SDCBP2, AR, STK11IP, FOXN2, ZNF544, LINC01572, RIMS3, AL139384.2, DGKG, IL12RB1, RNF217-AS1, SUGT1P3, CLCN5,
SLC20A2, IGHV7-34-1, RHOG, ENSG00000231397, BIN3, TBC1D20, YWHAG, LOC124906892, SRP54, RBM47, STARD7, TLE1-DT, MBD6, SIRT1, SLC12A9-AS1, AC006157.1, CAPRIN2, AC068580.1, VCL, NCKAP5L, GPR176-DT, TRMT6, ZNF775-AS1, FOXA3, NUDCD1,
MAP3K4, SLC25A20, ENSG00000260778, H3P1, ALG8, DDX19B, ENSG00000280122, GATA2, TNS1, ZNF688, NPR3, BCAM, MRPL15, TNS4, ZFAND1, POLE4, RHOH, MIR6833, PTRH1, PRSS30P, LACTB2, PLPPR3, ENSG00000226987, CLGN, SLC41A2,
CEP20, ITGB5, FAM21EP, SIAH1, CCL5, SEC61G, LCMT2, ENSG00000267689, ACSL6-AS1, SERINC3, SPCS3-AS1, TCIRG1, RAPGEF3, C6orf120, MANF, ASPG, RDH10-AS1, TMEM147-AS1, HMGA2, RPL23A, ZNF239, FBXO8, NLN, BRWD3, RNF168,
TXLNG, FAM90A1, PDP1, ERN2, GARIN5A, TUBB2B, LYPLAL1, ENSG00000196951, CSTB, LINC00680, RMP24, ENSG00000225216, PGPEP1L, EFCAB14-AS1, ENSG00000280046, RPS19BP1, ZRANB3, WHAMM, PLEKHA3, RMI1, C19orf53, ENSG00000277427, UBAP2L, ABR, TMEM150B,
CENPU, GP1BB, STAG3, EZR-AS1, BEX4, SMARCAL1, ZCWPW1, PRR5, ENSG00000261549, GNAT1, SNX12, PANX1, AP001437.1, TAOK1, RHEB, RPL24, PTER, ENSG00000253963, AP001107.2, AC093702.1, TRA2A, MED10, POU6F1, MIR4259, LOC124905119,
DTNBP1, CHIT1, INTS12, PMPCB, KCND2, LIMS1, RALBP1, PSMD14-DT, PIK3R1, PTCH2, PSMG3-AS1, PRR13, MALRD1, RUNX1T1, DYNLRB1, AKTIP, UBE2G1, PITX2, AC013726.1, PRKACA, RNF103, AL357033.3, PROSER1, PREP, ZZZ3,
ZSCAN5A, AC024267.6, PCMTD2, AIRIM, ENSG00000203441, SETD4, CHM, POMT1, MIR4665, PARP4, DTWD1, WASF1, SND1-IT1, TAB3, MIR1538, CPNE5, ESPN, C3orf70, LINC01266, ENSG00000249096, AC126175.2, PRRC2B, MRM2, AC064836.3, ALKBH8,
ENSG00000237786, B3GNT4, HYMAI, APOOL, PEG10, PGBD4, ZCCHC2, ENSG00000274293, BORCS5, ENSG00000256646, AGPS-DT, MIEN1, SHISA5, FBXL13, SNHG15, ZC3H13, OGG1, ENSG00000259280, COL13A1, FAM185A, TFR2, TLL1, BKGD, CNP, AC133919.2,
CXCL16, SGPP1, ITM2A, ENSG00000268186, HINT3, ALYREF, CNTNAP3B, ZNF407-AS1, LMTK2, PPM1M, ENSG00000237436, PSMC2, ENSG00000249740, TOLLIP-DT, SLC44A1, WDR17, ABCC1, ZNF574, ARHGEF3, RASSF4, ENSG00000271853, ANXA2, ENSG00000244153, RAB39A, TIAL1,
PRICKLE1, TTC14-DT, LINC02593, LL0XNC01-250H12.3, WWC3, ENSG00000272523, AC106028.2, ENSG00000249378, C1orf198, DPF3, ENSG00000228917, PAQR5-DT, Z98884.1, TELO2, TGIF1, COG5, VDAC2P4, BICRAL, CTDSP2, FOXJ1, ENSG00000273654, EPHB3, DOLPP1, ZNF140, MIR451B,
EMX2OS, MYPOP, LINC01770, C2CD4A, CD70, ZNF558, PA2G4, TRIM68, TPGS1, COXFA4L3, EGR2, LRRC3-DT, ENSG00000264300, NSUN6, SDHC, PPP2CA, PATL1, DUX4L17, AL645608.2, ADAD2, SPPL2B, IRF9, MIR4505, LOC124904642, GPX4,
TMEM79, LINC01409, AC003982.1, ASPHD2, DRC2, IFI35, MYO15B, TGFB3, TMEM116, PPP2R5D, KIF5B, RPP25L, PPP1R14A, DDI2, FCHO1, DOCK8, AKAP9, BRD1, IGHMBP2, ZMAT5, HGH1, ENSG00000236816, FAM174B, CLN5, PRDM15,
PFDN5, ENSG00000257355, ENSG00000179277, GNL2, VGLL3, ENSG00000228702, MIR4999, PHAX, TSPAN3, MTAP, LINC01635, PRMT5-DT, KLHL36, MRPL45, DAND5, ZC3H8, RPS24, TET1, NF2, TPM3P9, GAD1, NAA60, FUBP1, CCL17, ENSG00000237054,
ENSG00000248334, H1-9P, ENSG00000237194, PRKG1-AS1, COQ7, RNASEH2A, MGAT2, ADAR, RPS27A, DIXDC1, MICALL1, TOMM70, RPL36P7, LAMTOR4, XPO1, SERPINB8, ETS2, ULBP3, AC231533.1, H2AC4, ENSG00000277269, RPL36AL, SLC38A4, AC003965.2, LOC100288001,
BCAP31, NAV1, MSH6, LTBP3, SACK1F, FIS1, ANKLE2, ENSG00000264545, LINC03146, OCIAD1, FAM168B, ENSG00000214820, VPS51, INKA1, MARK3, HNRNPH2, ENSG00000278144, ENSG00000254483, FGF10, JAGN1, AKAP8, CFB, SSB, LYSMD1, ENSG00000237118,
WNT10A, HTR1B, ERN1, DMWD, ZNF436-AS1, CENPM, BECN1, NDUFB9, CRK, LBX2, ALKBH4, INSC, ENSG00000257830, ARMH4, AC136475.5, IL1R2, ZNF148, PPP1R36, UBE4A, TNFAIP1, LENG9, MASTL, CCNE1, NLGN4X, ENSG00000255121,
RPL7AP81, SAMD15, ENSG00000254860, TOM1L1, MZT2B, AC108448.1, GORAB-AS1, C14orf119, HIPK3, GAB4, COX7C, FAM216A, DDX20, ABHD4, AC027808.2, KCNC1, ARHGAP10, ENSG00000277142, GBF1, EXOC2, SEMA3D, BMS1P4-AGAP5, ENSG00000242756, TBC1D31, BPHL,
SRXN1, PRIMPOL, CNOT7, PCGF3, NOLC1, NFIL3, AP005432.2, GNAZ, CFAP210, ENSG00000205361, RXFP3, LPP, GPAM, ZNF534, NOL8, DDX39B, RBBP6, ENSG00000227671, KBTBD3, CERS4, IGFBPL1, ME2, LENG8, RETREG2, ENSG00000111780,
AP003555.1, NBPF26, LINC02175, TYK2, SLC12A4, COQ8A, PPIAP68, KRABD2, ARL1, GON7, AL135905.1, LOC100996437, RAD18, ERO1B, LINC02043, LINC03140, GOT1, INTS10, ENSG00000225407, NUP50-DT, TBX21, TRIR, SMCR8, APC2, FTO,
CDC42EP4, HOXD10, DOCK11, HIRA, RPS8, ATF5, POGK, PRKACB, EEF1AKMT3, ANKRD63, ITGA4, TIGD6, DST, TEX11, AC015726.2, AL109945.1, RSPH1, ALDOC, RARRES2, GNS, ENSG00000279453, RABGGTA, LRRC4B, COQ10A, RN7SL649P,
ENSG00000250900, HDHD5, FOXP4-AS1, NBR2, LRFN2, PDCD6IP, EFHC1, TRAPPC2, GPATCH4, LOC107985532, SNHG1, PPAN-P2RY11, PET117, FBXW8, AC073957.1, DAAM2, ENSG00000269242, MIR3150BHG, PDIK1L, M6PR, LCMT1, LOC124904154, ZNF609, MIR4540, MTMR10,
MGMT, PKDREJ, DCSTAMP, SDK1, ADAMTS4, UBE2D3, ALDH1L2, ANKRD36B, TRAM2-AS1, ENSG00000226355, UBXN1, SIX1, NANOS1, USP33, ATP2A1, MRPL4, IGDCC4, LRRC8D, DYNC2H1, STEAP1, ENSG00000271002, WDR26, THAP5, RNF20, DDX1,
TNS3, IREB2, RASSF6, CDRT15P3, SPACA3, PARGP1, COX16, ABCC3, COPS8-DT, GP6, MYRIP, STING1, Z97205.2, ENSG00000241990, SYS1-DBNDD2, PPL, CAPG, RNU1-108P, ANTXR2, NLE1, RRM1, LINC01852, ENSG00000270149, AFG2B, AOX1,
ENSG00000258017, ALDH4A1, OCRL, PON2, KIF12, MIR100HG, TEDC2-AS1, KIRREL3, MRPS24, AP005273.1, RIPK2, DGAT2-DT, THADA, ENSG00000259943, ZNF671, MIR4466, ENSG00000249572, PTCHD4, AL512380.2, UBXN2A, TMEM130, C10orf53, AL627171.1, CRY1, ELMO3,
GLO1, ENSG00000262304, APEX2, AL118558.3, PALM2AKAP2, ABCB4, FOXL1, COMMD7, TMEM43, AL162258.2, IGFBP6, STK40, PCIF1, ENSG00000267144, PUS7L, AFG3L2, WNT9A, PRMT8, MORC3, RAB33B-AS1, ZBTB48, GNE, EIF1AD, AL645608.1, ATG14,
PRSS41, ACO1, TUBA1A, HK1, IER3, CBX7, ZKSCAN8, INTS8, SLC25A45, CDC25C, PCMTD1, SPIRE2, MYCN, N4BP2L2, AP2A2, IL13RA1, ZNF678, AMFR, RRM2, GK, SPICE1, ARHGAP4, MARS1, AC068025.1, ENSG00000267179,
ENSG00000280717, SPMIP6, MKLN1, CCDC18, ABCB9, ENSG00000273341, HM13, GOLGA8B, AARS1, RASA2, LRRC57, MIR4701, ENSG00000230021, OTX2-AS1, PGCKA1, COX4I1, MAFG, DNM3, MIR3678, SNORD83B, PKP2, MTA2, B9D1, KCNIP2-AS1, AFF4,
LRP10, SKOR1-AS1, PRSS22, KIAA0930, TLX1, STRADA, LETM2, SEPTIN9-DT, HMGXB4, USP46, PCDHGC3, SEMA7A, TXNDC17, LOC124904695, NFE2L2, MR1, DTNB, AC010319.3, CDKN3, DDX4, ABCA15P, NIPAL3, ST7L, NDUFAF7, MORC2-AS1,
RIBC2, MCAT, TRIM39, ENSG00000227709, COX6C, HOMER2, DRC10, SLC26A2, FGD4, SYNCRIPP1, COL18A1-AS2, ARHGEF1, DDX55, C1QTNF1-AS1, FAM20C, KIF13A, CPLANE2, FHIP2B, DNAAF4-CCPG1, EEF1A2, ENSG00000254027, VASN, LOC105372558, PORCN-DT, MIR6807,
ENTR1, RNU5E-4P, LONRF3, LRIG1, ARL16, PRRX2-AS1, NASP, CCT8, VMA21, ENSG00000273189, STEAP4, H2AX, DNAAF11, TMEM135, ADAMTS6, TMEM250, ZNF395, GBX1, ZDBF2, PGAM5, ENSG00000260342, STUB1, ADAMTSL1, ENSG00000255339, SPATA24,
UBE2W, ENSG00000249330, PAM16, PSMA2, SUPT3H, ENSG00000227543, CCDC174, CPEB2, GPHN, BRI3, CITED2, ZFTA, ADORA1, CNTFR, ZFPM1, ENSG00000273345, ZNF518B, AC092171.4, SPMIP4, BATF3, CT45A1, PITPNA-AS1, ZNF224, LOC730098, ASH2L,
ARHGAP29, RAB11FIP1, LYRM1, AQP10, EIF4G1, HOOK2, UBXN10, B3GNT3, ZNF174, ENSG00000269037, DOT1L, ENSG00000224441, HTR6, AL162713.1, UBL5, MARK2, ACP2, KHDC1, SCNN1B, TSEN15, SMAD6, VCF1, AC095057.2, CCDC71L, GTF3C5,
ENSG00000257303, HK2, ENSG00000226912, ARFIP2, MIX23, CFAP276, MIR372, ENSG00000236712, CDK19, CBFB, TNKS, H2BC17, ZBTB43, TMEM100, ZMIZ1, NSMF, PKDCC, ENSG00000268784, ENSG00000248740, FARP1, SLC2A4RG, CNGA4, TMEM41B, AC127024.2, IQSEC2,
WDR5, YBX1, EEF1E1, MINDY4, DIRAS1, PMS2P4, PRSS36, MIR9-3HG, ENSG00000260219, AL022157.1, LOC105375614, BOLL, CCDC63, UQCRB, EXOSC4, FABP5P5, TMEM165, DENND2B, EIF4ENIF1, ENSG00000268107, CASS4, ENSG00000283563, ZNF416, ENSG00000249599, FAM89B,
BISPR, ZDHHC14, OSBPL11, LHX4, PRSS12, ZNF43, TRIM47, TP53I13, VHL, METTL8, RNF7, UBE2V2, WDR70, C5AR1, ENSG00000227438, ENSG00000266885, PPIL2, ICAM4-AS1, PARAIL, NFE2L1, MAP6D1, RNASEH1, NDUFB2-AS1, PHLDA2, PLEKHB2,
RAMP2-AS1, KIF5A, ENSG00000277922, SRPK3, COL9A2, FOXR1, PGM2L1, ARHGEF37, KLHL20, PPP1R11, PHF23, SNX21, BCDIN3D-AS1, AL031008.1, CCSER2, AFAP1, CFAP300, BANF1, FCGRT, ENSG00000254725, ENSG00000283403, MATK, PDE6B, PM20D2, RPL17-C18orf32,
MYO1H, NGRN, DNAI7, PEX5L, KANSL2, ENSG00000233766, MERTK, NUPR1, MIR3945HG, SNORA50C, WDR27, EPS15L1, PLEKHA6, TLE6, SCNN1D, TMUB2, CT45A10, LOC124904634, ENSG00000258668, TTC21A, PCOLCE, LINC01280, GJC3, ENSG00000266364, MCC,
ENSG00000228043, TXNDC16, LACTB, LBR, LRRC74B, VDR, ENSG00000236153, ERICH6, DKKL1, DGAT1, PTPRM, TNK1, CCDC83, SPRY4, EPB41, ENSG00000228918, RNF139, GNG5, CCAR1, SPOCK2, HDHD5-AS1, AC245052.1, PMF1, AL445647.1, KLF4,
ENSG00000174715, KDM6B, ARLN, TMEM54, MICU1, AC145124.1, CFAP52, AL512598.1, ABHD16A, RTL8A, FBXO11, LIAT1, PARP6, ENSG00000228616, DOCK7, INF2, GRM7, ENSG00000229970, MATR3, ZNF555, ATP5MGP3, RPN1, ATP2C2, KCNJ4, GRID2,
MUC5B, ATP1A3, ASIC2, ENSG00000203804, ENSG00000219186, WIPF1, SNTG2, SLC16A13, LGALS3BP, DCAF6, Z82244.2, FYRD1, MPV17, SLC1A6, GMEB1, DNA2, ASZ1, GLCCI1, NKX2-6, LETMD1, SLTM, DIS3, PPP1R14C, CLN8-AS1, CWC15,
IVNS1ABP, DGKQ, RNF216P1, SNORA14B, ZNF778-DT, PECR, UQCC2, OGT, RIC3-DT, SRSF3, ENSG00000240050, AL009181.1, SNORD34, AL354919.2, ENSG00000228288, TM2D1, AC005332.1, KIF9, ENSG00000253234, AL023881.1, GTPBP2, HHIP, ENSG00000268266, TRABD, Telomerase-vert,
CA1, PPP3CA, GPLD1, GATA3-AS1, NDUFS2, AL136376.1, ZNF3, SYT5, ASAP3, SAMD3, AC112220.2, HEMGN, FAF1, FIZ1, THOC3, PCDHGC4, SLC12A2, WNT5B, PANK3, HIF1A-AS3, GDE1, SERPINE2, FGD5P1, SNORD3J, MOCS3,
HYPK, U95743.1, AC022916.1, SSR3, ENSG00000279693, TNNC2, ENSG00000276116, DARS1, FOXN4, PHOSPHO2, CCDC69, ENSG00000259164, MISO1, NSUN3, TRIM60, TRIM52, NAPG, ALKBH5, XK, ST6GALNAC1, PDZK1IP1, LOC105377134, IRX4, SYT14, GRIK3,
JUND, DYRK2, CCDC167, TSEN34, ECHS1, AL049780.2, MED23, ERLIN1, LINC01694, RPL26L1-AS1, DDX49, CBX2, EAF1, MYL12-AS1, LOC100289230, KCTD19, ENSG00000260101, MAP6, THAP4, MUC12, AC138466.3, GRIA4, MAP7D2, LINC02288, FBXL20,
CIRSR, DAPK3, MBLAC1, QSOX1, IL23A, ENSG00000225506, ZNF112, AC013553.3, MRPL27, ERCC1, ADSL, PNMT, PKN2, NUFIP2, GPC5, ZC3H7A, ADSS1, MEIOB, FLNC-AS1, TMC6, GCC1, AL158055.1, SCML1, CCDC33, ADAP1,
AC079305.1, UBQLN4, AL139424.1, EBAG9, AMN, DRC3, PPM1F, CYB561D2, OAS3, PTTG1, PAWRP1, AC139149.1, NT5C, MEGF6, AC008555.3, FCRLB, IGLV1-40, ACSS1, FLJ13224, ENSG00000243501, GSTO1, GOSR1, FBXO43, PRR18, TST,
HYAL2, PRDM2, ALG14, SLC35F5, AC009720.1, ZNF804B, PPP2R2D, LCORL, MYCBPAP, GIPR, CD164, RAB29, PSMB5, GGT1, BTF3L4, SET, ZBTB37, MAPK11, SNRPD3, CD302, SEC22C, CDAN1, ZNF532, NLGN2, SCAND3-AS1,
FBXO5, RNU2-17P, DHRS2, DONSON, STX2, CHST10, KNOP1, SLC49A4, NENF, SPATA6, SNORD58A, DYNC1LI2-DT, ENSG00000271857, EHHADH, AL683813.1, AC079801.1, INTS2, ABLIM3, TESPA1, ENSG00000245059, WWOX, ENSG00000263307, C3AR1, LSP1, C15orf40,
TRAF2, SENP5, CACNG8, THPO, DERL3, ABCA7, MXI1, NUDT16-DT, RUNX2, MAP7D1, ENSG00000272195, PRRT3-AS1, AC093591.2, PLPP2, HELQ, ENSG00000278020, ZNF428, CSNK1A1, ENSG00000219027, RPS9, TTC17, GORAB, SPAG7, QRSL1, EMC4,
TEX14, PLTP, FRS2, B4GALT3, STMN1, PGS1, FHIP1A, KLK1, RPL17P46, FAM86HP, PDCD7, LRRC27, TRAF3IP2, VWA5B2, AL353771.1, FBN1-DT, RSPO2, ATP6V1B1-AS1, DNMT1, PPP2R2C, NHERF2, TUFM, COL14A1, PIK3CD, ENSG00000265028,
SLC45A3, R3HDM1, HEMK1, ENSG00000204872, RBP5, C19orf67, RSPH3, ENSG00000226435, METTL3, LRRC78P, TMTC4, AP3M1, CBLN1, EMP2, KLHL27, AC087477.5, VPS26B, ENSG00000227370, BMPR2, USP30, MIR5585, TYMS, C9orf78, RPS2, TMEM63A,
ADCY6-DT, ICE1, ENSG00000280139, AC019118.2, GALNT6, AKAP7, ENSG00000245694, STMN3, ROR1, STARD10, SYP, HINT2, METTL21A, C2orf68, SRRM2-AS1, EPB41L1, KIFAP3, IGSF9B, KBTBD2, TSPEAR, GYPA, LOC105372295, MST1, FAU, LINC01711,
CCNB1IP1, DOK6, CCDC71, LOC105375903, CHCHD7, PPM1A, WDR18, SARM1, SPINDOC, PTPRS, ENSG00000253133, HEATR5A-DT, APLN, NRTN, ENPP1, ZFYVE27, PRKD1, MIR3154, NTRK1, AC114730.1, CDIPTOSP, ANKIB1, ZNF704, IRAK1BP1, PELP1,
ZBTB49, ITPRIP, FCSK, SPOPL, ZNF670, SAYSD1, STPG1, FHIP1A-DT, ENSG00000167774, ANAPC4, TOX2, SLCO4C1, ZNF890P, GDI2, ZBTB35, KRT7, DIPK2A, PHGDH, CCDC102A, PNKP, RPP25, PSMA7, ZNF277, ENOX1, ABCB11,
SFPQ, GFER, LINC00629, ACAA2, GRK3-AS1, AL138762.1, PCDHAC1, BIRC5, FGFR2, MON2, MGST3, SNAP29, SGK3, LOC107984399, THAP12, ENSG00000269473, GMEB2, WTAPP1, ALDH1L1, LARP4, PARP12, FZD4-DT, SNHG16, ENSG00000196741, LINC02613,
ZNF276, CANT1, FICD, AC140118.1, SUPT7L, EIF3D, HAS2-AS1, RPL18A, ZNF573, PRMT2IP, LINC02579, DCBLD2, CDC50A, RING1, ENSG00000267737, EEF1A1P23, ZNRF2, FAABTP, RBAKDN, ENSG00000228816, PROX1-AS1, SREK1, ECHDC1, MFNG, LDHAL6B,
TPD52L2, SKIC3, PEAK1, AL109614.1, ENSG00000279362, PLOD2, SP8, CXADR, AC019254.1, ENSG00000252408, AL450468.2, SPTY2D1, BCKDK, CHST1, CD81-AS1, OTUD1, IFITM1, LOC124900375, LINC01756, ADGB, NRGN, SRCAP-AS1, TCEAL8, AC008403.3, F7,
TRMT112, BRIP1, GRB10, NPAT, HDDC3, CTIF, LINC02482, MIR1302-3, IKBKB, PCK2, DNMT3A, MICAL2, THAP2, ENSG00000267532, SLC12A5, SLC39A8, TMEM126B, SHOX2, LINC01356, RPS17P6, ENSG00000273297, DBIL5P, AP001619.1, PCM1, LEF1,
ARL6IP5, ENSG00000235189, TYW5, ENSG00000279397, NWD2, ENSG00000258125, GDF6, CREM, YTHDC1, HTT-AS, STXBP1, ZFAND5, GALNTL5, RN7SL771P, CCNH, ACTL8, CCN1, EID1, PSD4, NPTN, AK2, ENSG00000269590, ENSG00000227959, HPDL, TRMT44,
NCK1, ENSG00000231909, ATP8B1, ZNF763, CTF1, MIR7111, NQO2, AC245519.2, ENSG00000280160, STARD13, AC009403.2, PIGC, ENSG00000225264, SNAP23, ENSG00000148362, FPGT, ENSG00000259990, AP003096.1, SPPL2A, KAT14, ELF4, NSMCE1, NMRK1, RASAL2-AS1, ZNF296,
DLL4, GPANK1, CHAT, PAFAH1B1, NDC1, ZNF433, STX7, MED7, AL136301.1, SSBP1, IRAK4, ENSG00000272721, CPOX, HCG27, SLC25A53, PLA2G4E-AS1, FHIP2A, FSIP1, ENSG00000238221, ENSG00000224897, SLC49A3, AC040914.1, ENSG00000279086, TMC5-AS1, BNIP3L,
ITGA3, LGALS8, EXTL2, CSAD, CNNM3, ZGPAT, TMEM179B, ASTE1, SNORD43, DESI2, NAPEPLD, CASTOR1, DOC2A, NDUFA2, HSF5, DNAH10, ATAD3A, LY6H, ERAP1, ZNF747-DT, TMEM238, LSM10, IFT38, ENSG00000242242, SMIM30,
C17orf75, ACAT1, MED18, HCG25, UNC5A, SEPTIN4, ENSG00000256500, RAB33B, EIF3B, WDR31, TTLL4, MSH5-SAPCD1, ENSG00000213711, MANBA, WIF1, AC133919.1, AC091564.6, NPDC1, DRG1, SOX9-AS1, ENSG00000249209, GNAT2, HYAL1, TSPAN5, CEP350,
PARP16, POP1, EBLN3P, AC073508.3, SERTAD2, ENSG00000260908, SLC50A1, FAM32A, CHRDL2, IKZF5, RNVU1-14, SNORA71D, MIR5696, GATB, CCDC107, PRPF31, SFXN1, RPL23AP7, BTAF1, CDKN2D, ENSG00000253919, SNX10-AS1, LINC02022, ERRFI1, PGRMC2,
LINC00200, CCNI2, NEDD8-MDP1, DISC1, ENSG00000280138, AC069209.1, ENSG00000233529, CCNL1, UBE2I, MMS19, AC027449.1, ENSG00000257839, ENSG00000214646, NACA4P, RN7SL633P, ENSG00000245958, MAP2K4, AC018358.1, PAMR1, ENSG00000279266, NDUFAF2, DGKK, NCR1, TTF2, ARL6,
C18orf54, ACD, LINC01563, ENSG00000273155, LRATD1, CAPN3, NXPH3, ULK1, MPZ, ZFP37, CYB5R1, RAB21, NIPAL4, MREG, ENSG00000198211, NAPSA, WT1, NECAP2, LINC02418, LOC124907725, WAS, PGF, ERGIC1, SFXN2, ENSG00000272772,
BEND3, AC135782.3, ENSG00000267121, RPS12P29, HAND1, MYO6, RNF115, PRKD3, CEP250, TSNARE1, ENSG00000226036, EIF4A3, TIPRL, SPAG5, OSBP, IKZF2, BRI3BP, DHRS11, CIZ1, LOC105372480, ENSG00000237137, WDR62, AC073389.1, ENSG00000269755, CBLN3,
MYBPC2, HAAO, SENP6, HS3ST2, PSMG3, AC073283.2, PIP5K1B, AC022113.1, RERG, MON1B, ATAD5, MRPL54, SMG1P3, TRAF4, ENSG00000235494, SLC1A2, SMYD2, RAB13, TMEM255B, ROGDI, SH3GL2, C4orf36, PRECSIT, TKTL2, TSLIG2,
MYO5C, ENSG00000249819, SAG, ZNF583, ENSG00000279956, LYPD6B, PLCB4, AC004156.1, ENSG00000279230, ENSG00000254140, UBE2G2, PSMA4, SMG7-AS1, ERCC4, PTPN18, THSD1, ENSG00000227589, RN7SKP168, MELTF, ARVCF, SLC30A5, ENSG00000234620, TAS2R41, ENSG00000215367, C21orf58,
TREX2, CKM, MFHAS1, NUS1, PLPP6, APLF, DLAT, HINFP, TTC13, KAZALD1, RNF170, RORC, EREG, SCAF8, SLC3A2, SNHG25, NFIA-AS1, LRRC75A, BMF, ENSG00000232412, UBR5, SKOR2, CIDECP1, PIGF, AC027451.1,
ENOPH1, ENSG00000278954, DHX30, ENSG00000233661, PELP1-DT, ENSG00000232789, FAM227A, SLC2A13, NPR1, ZBTB4, CHML, CCDC92B, TKTL1, LINC00853, TMED7, TRPC3, TICAM2, C8orf58, ENSG00000238290, HEBP1, ANXA7, SLC52A2, ENSG00000272081, NPAS1, SYCE2,
AC011474.2, AC008641.1, CHD2, SEPTIN10, ENSG00000267047, ENSG00000265469, RENBP, DBF4, POLA2, FAM149A, MCM7, KIAA1671, CHID1, SLC7A6, EVPL, TXNRD3, LGALS4, AC128709.1, ZNF625, AC092295.1, ENSG00000254114, RPL26, ENSG00000223478, TXN, WASF2,
GALNT8, CACFD1, BUD31, CEP68, ZNF37A, ENSG00000282381, MIER1, LINC00463, MRPS25, ADSS2, RGMB, ZNF586, SYNJ1, ZGRF1, ATOH7, ENSG00000278966, FAM3B, ERCC6L2-AS1, COL6A1, ENSG00000227203, NPM1P39, PAFAH1B3, RAF1, ZFP82, SCAANT1,
SAP30-DT, NMNAT2, ATP8B1-AS1, ENSG00000236790, CCDC88A, AC006238.1, ZNF236-DT, S100A4, C9orf43, PAX8-AS1, PQBP1, SETD1A, PTK7, ATF6-DT, MFSD1, TRIO, LOC105376805, MAPK9-DT, HTR2C, MYOCOS, XPNPEP3, TRIM62, RNU6-1055P, ENSG00000279430, ZNF564,
NPHP3, RCN3, PLSCR4, AF129408.1, ENSG00000277460, TAP2, LOC124903031, AC073314.1, SCARNA17, AC084024.3, FERRY3, RTEL1, MTO1, PLPP4, ENSG00000224466, UCK1, ENSG00000229921, TAPT1-AS1, ZNG1B, SRM, TENT5C-DT, MGAT5, NAT14, AKAP10, MIR638,
AC011445.2, SAC3D1, KHSRP, FHDC1, BCORL1, SLC16A1, CCDC92, MRPS18B, TRIM13, AC083880.1, CES2, DCAF11, NDUFC1, INPP5J, MAGEH1, LOC400622, XNDC1N, RNU6-170P, AC121338.2, CPS1, NIFK, CD46P1, ZIK1, ITGA6, ZAR1L,
NAP1L1, LOC124905176, ERVE-5, RPL8P4, TSNAX, EDC3, CLCN2, SKA1, SMPDL3B, MIR378A, PSPH, MIR6891, INO80E, SAXO2, CHADL, FOXP4, LOC124900352, HTRA1, ENSG00000245322, ENSG00000268364, GDF11, HECTD3, SLC67A1, ENSG00000261471, SDAD1P1,
PPP1R12A, AC004832.4, CARD19, AP003068.1, ZC3H6, SLC10A3, CTCFL, NRIP3-DT, MANEA, KLHDC7A, ENSG00000260924, ENSG00000232063, ENSG00000229694, PEX2, HELZ, AC009309.1, SEZ6, ALDH3B1, BBS2, ENSG00000280406, CALML4, RBM33, JARID2-AS1, NR6A1, ENSG00000236540,
ENSG00000267699, TBXAS1, LDAH, YPEL3-DT, TFCP2, ZNF567, AC004854.2, TPRN, LARP1B, FIBP, RRS1, DDX39A, LINGO1-AS2, IQGAP3, HCFC1, ENSG00000273299, TRAK2, RNF32, DPP4, RERE, BCS1L, GPR85, ZNF273, TJAP1, EIF5,
NAF1, MED14, ZBTB20, IMPACT, PFDN6, FAAP20, UCHL3, CNBD2, NPIPB2, MPO, RPS6KA2, SUGT1P4-STRA6LP-CCDC180, SEC24B, SUGT1-DT, ENSG00000226604, SPATA2L, ABTB1, LAGE3, DENND5B, CASZ1, SLC51A, ENSG00000257433, EFCAB13, SAP30L-AS1, BCL6B,
C5orf63, RNA5SP324, ENSG00000261420, OLFML2B, AC090630.1, TNFRSF13C, FOXO1, NPRL2, ST6GALNAC3, QPRT, RELCH, KIF19, SAXO1, PABIR2, INO80B-WBP1, VARS2, ENSG00000234261, ZFYVE9, TLE3, IL32, NDEL1, WDR46, ZFAND6, AL137009.1, PTPN11,
AL354811.1, SALL2, LOC124904890, KLHL35, MIR6815, ENSG00000247317, ZNF879, XPO5, ELN-AS1, AC211476.2, F11-AS1, ZSCAN25, ENSG00000225760, TRAJ7, CAVIN1, HDAC2, ENSG00000223799, FGF6, RPA2, TEX264, TTC31, TAF8, TMBIM4, F8, LOC107984643,
IGLV3-32, PDK3, RUSC1-AS1, RDH14, TXNRD1, PRKAG1, EIF3L, TMEM65, AC004771.3, SIAE, CDKN2AIP, PKN1, FARP2, ENSG00000232059, ATP5ME, ENSG00000198526, ATF7-NPFF, DNAJC5, BX284668.6, ENSG00000233825, ENSG00000259405, MISP3, ENSG00000197099, CCNB2, CACNA1A,
C1QL3, LRRC43, FMC1, LINC00904, SGSM1, LRRC32, MOB3B, GGCX, WDR59, AFAP1L2, UHRF2, MRFAP1L1, MAN2A2, ENSG00000247199, SLC39A7, NAPRT, UQCRQ, ENSG00000279455, BAG2, FAHD1, CFAP74, PLCXD1, USF3, LINC01703, ENSG00000272647,
ENSG00000282988, THEM4, BST1, ANP32E, LINC03009, ENSG00000262434, SAGE1, IL13, ITGAV, GAS2, SUMF2, PGLS, RBM43, CIB1, THG1L, ZFP69B, DEFB123, TMEM14B, ENSG00000204860, KRT18, SERINC2, NME4, SMIM10L2B, H2BC11, TNFRSF18,
RNU6-411P, RSRC1, CABLES1, MIR4690, ZNF34, ENSG00000283332, HDGFL2, TATDN2, SELENOK, IL12A-AS1, MED24, SYT3, CCNYL7, SMC2, NCBP3, CEP170B, CLTRN, NRARP, BCL7C, AC011455.1, TSPOAP1-AS1, GPATCH2L, FAM162B, YBX2, HCFC2

Factor: E2F6 (E2F transcription factor 6)
